# hsa-miR-4741

Organism: Homo sapiens
Source: Harmonizome dataset TargetScan Predicted Conserved microRNA Targets
Set type: microRNA
Association: target gene-microRNA associations predicted using conserved miRNA seed sequences
Measurement: association by computational motif search

Genes (166):
MSX2 PLK2 MORF4L2 ZNF410 RAB22A TXLNG GLRA4 IL18BP DCAF16 POLR2D GBA2 NSD3 PPME1 NCOR1 FBXL16 MMAB TAL1 PLEKHA8 WDR1 GPR39 SPECC1 RGSL1 ARMC5 TSPAN33 LAS1L
DCDC2B DFFB MYLK2 FBXO25 PPP2R5D PAMR1 NECTIN1 PTPRF FBXO11 DBNDD1 CNOT1 ZNF217 STK40 ARMC7 WDFY1 FAM163A GLG1 ZFAND5 METTL8 TSC22D3 STX1A C1orf226 ZNF609 CSNK2A1 PGK1
WASF2 LSM12 FOXP2 TACC1 COLQ GLTP SIX5 SYT9 DNAJB1 RREB1 PDE4D SMARCC2 TGOLN2 SASH1 CTDSPL CASK PDSS2 KCTD7 SHROOM2 FUZ TBL1XR1 ZSWIM5 ZC3H10 MSL2 NGFR
ARHGAP42 CMIP RBFOX2 STXBP4 GNAT1 DCX NAA60 SFXN2 CBX6 SBF1 MLLT6 KIAA0930 RAB8A KCNE5 FOXP4 CUEDC1 USP9X TANC2 AHCY NRXN2 EHD2 NR2F1 CCDC93 MTCH1 MRPL30
NFIX TYRO3 MAP3K9 SLC37A2 MARCHF1 VWA3A TNS2 SOX12 EHMT2 IRF2BP2 CHD5 FAM219A RGR KLLN NALF2 LRP3 SZRD1 MCTP2 IVD INSIG1 TXLNA FRMPD4 CCDC141 AGAP2 GAS7
CD6 SETBP1 ELAVL3 KMT2D LMTK2 DHDDS HSPB6 ZNRF1 CBFA2T2 PFKFB2 FAM53C PPARGC1B SDC3 SLAIN2 ATP2B1 GCK MCTS1 SOCS3 MEX3A ZMIZ2 TENT4A SLC9A1 UTP25 LDLRAD2 FLT1
SHANK2 PLEKHM3 ANKRD52 UBFD1 STX17 BAG1 GABRA4 PHF24 AAK1 RNF24 STUM HIF1AN GRIP2 ADCY1 RIMKLA ZNF618

Link: http://www.targetscan.org/cgi-bin/targetscan/vert_70/targetscan.cgi?mirg=hsa-miR-4741
